post-mRNA release spliceosomal complex
Mus musculus, Gene Ontology annotations

A spliceosomal complex that is formed following the release of the spliced product from the post-spliceosomal complex and contains the excised intron and three snRNPs, either U2 or U12, U5, and either U6 or U6atac.

Identifier: GO:0071014
Parent terms: is a spliceosomal complex
Child terms with annotated genes: U2-type post-mRNA release spliceosomal complex (3)
Aspect: cellular component
Evidence codes: IBA biological aspect of ancestor; IEA electronic annotation; ISO sequence orthology

Genes annotated directly: part of, IEA; ISO (19):
- Aqr (aquarius)
- Bcas2 (BCAS2 pre-mRNA processing factor)
- Bud31 (BUD31 homolog)
- Cdc40 (cell division cycle 40)
- Cwc15 (CWC15 spliceosome-associated protein)
- Dhx15 (DEAH-box helicase 15)
- Plrg1 (pleiotropic regulator 1)
- Ppie (peptidylprolyl isomerase E (cyclophilin E))
- Ppil1 (peptidylprolyl isomerase (cyclophilin)-like 1)
- Prpf19 (pre-mRNA processing factor 19)
- Prpf8 (pre-mRNA processing factor 8)
- Rbm22 (RNA binding motif protein 22)
- Snrnp40 (small nuclear ribonucleoprotein 40 (U5))
- Snrpa1 (small nuclear ribonucleoprotein polypeptide A')
- Snrpb (small nuclear ribonucleoprotein B)
- Snrpb2 (U2 small nuclear ribonucleoprotein B)
- Snrpd2 (small nuclear ribonucleoprotein D2)
- Snrpd3 (small nuclear ribonucleoprotein D3)
- Snrpf (small nuclear ribonucleoprotein polypeptide F)

Genes annotated directly: part of, ISO (8):
Cdc5l, Cdc5lrt8, Cdc5lrt9, Eftud2, Snrpd1, Snrpe, Snrpg, Snw1

Genes annotated directly: part of, IBA; IEA; ISO (4):
Syf2 Xab2 Cwf19l2 Crnkl1

Genes annotated directly: part of, IBA (5):
- Ccdc12 (coiled-coil domain containing 12)
- Cwf19l1 (CWF19 like cell cycle control factor 1)
- Isy1 (spliceosome associated protein)
- Sde2 (SDE2 telomere maintenance homolog (S. pombe))
- Yju2b (YJU2 splicing factor homolog B)

Further genes annotated to more specific terms (2):
- Gcfc2 (GC-rich sequence DNA binding factor 2)
- Tfip11 (tuftelin interacting protein 11)
